Organism: Xenopus laevis
Source: Gene Ontology annotations
Aspect: molecular function
Evidence codes: IEA electronic annotation

Genes annotated directly (1):
- smug1.L (single-strand-selective monofunctional uracil-DNA glycosylase 1 L homeolog): enables, IEA

GO term: single-strand selective uracil DNA N-glycosylase activity
Catalysis of the cleavage of the N-C1' glycosidic bond between the damaged DNA base and the deoxyribose sugar, releasing a free base and leaving an apyrimidinic (AP) site. Enzymes with this activity recognize and remove uracil bases present in single-stranded DNA.
Identifier: GO:0017065
Synonyms: single-strand selective monofunctional uracil-DNA glycosylase activity
Parent terms: is a uracil DNA N-glycosylase activity
